# Osteoporosis of vertebrae

Organism: Homo sapiens
Source: Human Phenotype Ontology gene annotations

Osteoporosis affecting predominantly the vertebrae.

Genes with this phenotype in their diseases (21):
- SPIDR (scaffold protein involved in DNA repair): 46,XX gonadal dysgenesis (ORPHA:243, frequent)
- HESX1 (HESX homeobox 1): Combined pituitary hormone deficiencies, genetic forms (ORPHA:95494, occasional)
- BNC1 (basonuclin zinc finger protein 1): 46,XX gonadal dysgenesis (ORPHA:243, frequent)
- GLI2 (GLI family zinc finger 2): Combined pituitary hormone deficiencies, genetic forms (ORPHA:95494, occasional)
- FOXA2 (forkhead box A2): Combined pituitary hormone deficiencies, genetic forms (ORPHA:95494, occasional)
- RUNX2 (RUNX family transcription factor 2): metaphyseal dysplasia-maxillary hypoplasia-brachydacty syndrome (OMIM:156510)
- SOX3 (SRY-box transcription factor 3): Non-acquired panhypopituitarism (ORPHA:90695, occasional)
- NUP107 (nucleoporin 107): 46,XX gonadal dysgenesis (ORPHA:243, frequent)
- FSHR (follicle stimulating hormone receptor): 46,XX gonadal dysgenesis (ORPHA:243, frequent)
- LHX4 (LIM homeobox 4): Combined pituitary hormone deficiencies, genetic forms (ORPHA:95494, occasional)
- POLR3H (RNA polymerase III subunit H): 46,XX gonadal dysgenesis (ORPHA:243, frequent)
- MSH4 (mutS homolog 4): 46,XX gonadal dysgenesis (ORPHA:243, frequent)
- FIGLA (folliculogenesis specific bHLH transcription factor): 46,XX gonadal dysgenesis (ORPHA:243, frequent)
- POU1F1 (POU class 1 homeobox 1): Combined pituitary hormone deficiencies, genetic forms (ORPHA:95494, occasional)
- ZSWIM7 (zinc finger SWIM-type containing 7): 46,XX gonadal dysgenesis (ORPHA:243, frequent)
- MRPS22 (mitochondrial ribosomal protein S22): 46,XX gonadal dysgenesis (ORPHA:243, frequent)
- PSMC3IP (PSMC3 interacting protein): 46,XX gonadal dysgenesis (ORPHA:243, frequent)
- NR5A1 (nuclear receptor subfamily 5 group A member 1): 46,XX gonadal dysgenesis (ORPHA:243, frequent)
- PROP1 (PROP paired-like homeobox 1): Combined pituitary hormone deficiencies, genetic forms (ORPHA:95494, occasional); Non-acquired panhypopituitarism (ORPHA:90695, occasional)
- BMP15 (bone morphogenetic protein 15): 46,XX gonadal dysgenesis (ORPHA:243, frequent)
- OTX2 (orthodenticle homeobox 2): Combined pituitary hormone deficiencies, genetic forms (ORPHA:95494, occasional)

Identifier: HP:0005625
Parent terms: is a Abnormal vertebral morphology; is a Localized osteoporosis
